GO term: epoxygenase P450 pathway
Species: Arabidopsis thaliana
Database: Gene Ontology annotations
Description: The chemical reactions and pathways by which arachidonic acid is converted to other compounds including epoxyeicosatrienoic acids and dihydroxyeicosatrienoic acids.
Identifier: GO:0019373
Parent terms: is a arachidonate metabolic process
Aspect: biological process
Evidence codes: ISS sequence or structural similarity

Genes annotated directly (1):
- AOS (allene oxide synthase): acts upstream of or within, ISS PMID:8378325
